# regulation of membrane repolarization during atrial cardiac muscle cell action potential (GO:1905000)

Organism: Homo sapiens
Source: miEAA, GO Annotations indirect mature

microRNAs (23):
hsa-let-7b-5p hsa-miR-1-3p hsa-miR-149-5p hsa-miR-155-5p hsa-miR-16-5p hsa-miR-193b-3p hsa-miR-196a-5p hsa-miR-200c-3p hsa-miR-20a-5p hsa-miR-218-5p hsa-miR-221-3p hsa-miR-222-3p hsa-miR-23a-3p hsa-miR-23b-3p hsa-miR-31-5p hsa-miR-324-5p hsa-miR-331-3p hsa-miR-378a-3p hsa-miR-484 hsa-miR-615-3p hsa-miR-7-5p hsa-miR-92a-3p hsa-miR-92b-3p
